Set: monocarboxylic acid biosynthetic process
Species: Homo sapiens
Database: Harmonizome dataset GO Biological Process Annotations 2023
Description: The chemical reactions and pathways resulting in the formation of monocarboxylic acids, any organic acid containing one carboxyl (-COOH) group. (Gene Ontology, GO_0072330)
Link: http://amigo.geneontology.org/amigo/term/GO_0072330
Set type: biological process
Association: gene-biological process associations from curated gene annotations
Measurement: association by literature curation

Genes (66):
- ACSM3 (acyl-CoA synthetase medium chain family member 3)
- CYP8B1 (cytochrome P450 family 8 subfamily B member 1)
- ACSM2A (acyl-CoA synthetase medium chain family member 2A)
- DSE (dermatan sulfate epimerase)
- AKR1D1 (aldo-keto reductase family 1 member D1)
- GAMT (guanidinoacetate N-methyltransferase)
- OSBPL7 (oxysterol binding protein like 7)
- SDS (serine dehydratase)
- CYP39A1 (cytochrome P450 family 39 subfamily A member 1)
- HSD3B7 (hydroxy-delta-5-steroid dehydrogenase, 3 beta- and steroid delta-isomerase 7)
- HSD17B8 (hydroxysteroid 17-beta dehydrogenase 8)
- MLYCD (malonyl-CoA decarboxylase)
- OSBP (oxysterol binding protein)
- SCP2 (sterol carrier protein 2)
- OSBPL2 (oxysterol binding protein like 2)
- ACSM5 (acyl-CoA synthetase medium chain family member 5)
- ACMSD (aminocarboxymuconate semialdehyde decarboxylase)
- OSBPL3 (oxysterol binding protein like 3)
- PER2 (period circadian regulator 2)
- ACSM6 (acyl-CoA synthetase medium chain family member 6)
- AMACR (alpha-methylacyl-CoA racemase)
- ACACA (acetyl-CoA carboxylase alpha)
- OSBPL9 (oxysterol binding protein like 9)
- CBR4 (carbonyl reductase 4)
- BAAT (bile acid-CoA:amino acid N-acyltransferase)
- ACLY (ATP citrate lyase)
- CHST14 (carbohydrate sulfotransferase 14)
- ACSM1 (acyl-CoA synthetase medium chain family member 1)
- CYP27A1 (cytochrome P450 family 27 subfamily A member 1)
- OSBPL1A (oxysterol binding protein like 1A)
- GATM (glycine amidinotransferase)
- NDUFAB1 (NADH:ubiquinone oxidoreductase subunit AB1)
- OXSM (3-oxoacyl-ACP synthase, mitochondrial)
- CYP46A1 (cytochrome P450 family 46 subfamily A member 1)
- HOGA1 (4-hydroxy-2-oxoglutarate aldolase 1)
- SLC27A5 (solute carrier family 27 member 5)
- PLA2G1B (phospholipase A2 group IB)
- SLC27A2 (solute carrier family 27 member 2)
- ACSM4 (acyl-CoA synthetase medium chain family member 4)
- ACSF3 (acyl-CoA synthetase family member 3)
- CYP7B1 (cytochrome P450 family 7 subfamily B member 1)
- OSBPL6 (oxysterol binding protein like 6)
- HSD17B10 (hydroxysteroid 17-beta dehydrogenase 10)
- MCAT (malonyl-CoA-acyl carrier protein transacylase)
- FASN (fatty acid synthase)
- ALDH1A3 (aldehyde dehydrogenase 1 family member A3)
- LIPC (lipase C, hepatic type)
- UST (uronyl 2-sulfotransferase)
- ACOX2 (acyl-CoA oxidase 2)
- ACOT8 (acyl-CoA thioesterase 8)
- ACACB (acetyl-CoA carboxylase beta)
- CYP7A1 (cytochrome P450 family 7 subfamily A member 1)
- PARK7 (Parkinsonism associated deglycase)
- LCP1 (lymphocyte cytosolic protein 1)
- SRR (serine racemase)
- DSEL (dermatan sulfate epimerase like)
- ACSM2B (acyl-CoA synthetase medium chain family member 2B)
- XBP1 (X-box binding protein 1)
- ALDH1A2 (aldehyde dehydrogenase 1 family member A2)
- HTD2 (hydroxyacyl-thioester dehydratase type 2)
- AKR1C4 (aldo-keto reductase family 1 member C4)
- ABCB11 (ATP binding cassette subfamily B member 11)
- PLA2G2C (phospholipase A2 group IIC)
- ABCD3 (ATP binding cassette subfamily D member 3)
- CHST12 (carbohydrate sulfotransferase 12)
- ELOVL4 (ELOVL fatty acid elongase 4)
